Relations of Homo sapiens CDKL4 in curated interaction databases, through Pathway Commons

CDKL4 interacts with CDKL1 (IntAct/BioGRID) [PMID 28514442, 33961781]; DNMT1 (BioGRID) [PMID 26186194]; FKBP5 (IntAct/BioGRID) [PMID 26186194, 28514442, 33961781]; HSP90AA1 (IntAct/BioGRID) [PMID 26186194, 28514442, 33961781]; HSP90AA5P (IntAct/BioGRID) [PMID 26186194, 28514442, 33961781]; HSP90AB1 (BioGRID) [PMID 26186194]; HSP90AB3P (IntAct/BioGRID) [PMID 26186194, 28514442, 33961781]; HSP90AB4P (IntAct/BioGRID) [PMID 26186194, 28514442, 33961781]; MYO18A (IntAct/BioGRID) [PMID 26186194, 28514442, 33961781]; POTEI (IntAct/BioGRID) [PMID 26186194, 28514442, 33961781]; RHOU (BioGRID) [PMID 26598620]; ZNF703 (BioGRID) [PMID 26186194].